# GSK046

Organism: Homo sapiens
Source: Probes & Drugs

Targets (34):
- ACHE (acetylcholinesterase (Yt blood group)): biochemical pActivity 5.1
- ADORA2A (adenosine A2a receptor): biochemical pActivity 4.5
- ATAD2 (ATPase family AAA domain containing 2): biochemical pActivity 4.52
- ATAD2B (ATPase family AAA domain containing 2B): biochemical pActivity 4.52
- BAZ2A (bromodomain adjacent to zinc finger domain 2A): biochemical pActivity 4.52
- BAZ2B (bromodomain adjacent to zinc finger domain 2B): biochemical pActivity 4.52
- BPTF (bromodomain PHD finger transcription factor): biochemical pActivity 4.52
- BRD1 (bromodomain containing 1): biochemical pActivity 4.52
- BRD2 (bromodomain containing 2): inhibitor; biochemical pActivity 6.18
- BRD3 (bromodomain containing 3): inhibitor; biochemical pActivity 6.34
- BRD4 (bromodomain containing 4): inhibitor; biochemical pActivity 7.3
- BRD7 (bromodomain containing 7): biochemical pActivity 4.52
- BRD8 (bromodomain containing 8): biochemical pActivity 4.52
- BRD9 (bromodomain containing 9): biochemical pActivity 4.52
- BRDT (bromodomain testis associated): inhibitor; biochemical pActivity 6.67
- BRPF1 (bromodomain and PHD finger containing 1): biochemical pActivity 4.52
- BRPF3 (bromodomain and PHD finger containing 3): biochemical pActivity 4.52
- BRWD1 (bromodomain and WD repeat domain containing 1): biochemical pActivity 4.52
- CACNA1C (calcium voltage-gated channel subunit alpha1 C): biochemical pActivity 4.0
- CCL2 (C-C motif chemokine ligand 2): biochemical pActivity 6.5; cellular pActivity 7.5
- CECR2 (CECR2 histone acetyl-lysine reader): biochemical pActivity 4.52
- CHRNA1 (cholinergic receptor nicotinic alpha 1 subunit): biochemical pActivity 4.6
- CREBBP (CREB binding lysine acetyltransferase): biochemical pActivity 4.52
- EP300 (EP300 lysine acetyltransferase): biochemical pActivity 4.52
- HTR1D (5-hydroxytryptamine receptor 1D): biochemical pActivity 5.46
- KAT2A (lysine acetyltransferase 2A): biochemical pActivity 4.52
- KAT2B (lysine acetyltransferase 2B): biochemical pActivity 4.52
- PBRM1 (polybromo 1): biochemical pActivity 4.52
- SMARCA2 (SWI/SNF related BAF chromatin remodeling complex subunit ATPase 2): biochemical pActivity 4.52
- SMARCA4 (SWI/SNF related BAF chromatin remodeling complex subunit ATPase 4): biochemical pActivity 4.52
- TAF1 (TATA-box binding protein associated factor 1): biochemical pActivity 4.52
- TAF1L (TATA-box binding protein associated factor 1 like): biochemical pActivity 4.52
- TRIM24 (tripartite motif containing 24): biochemical pActivity 4.52
- TRIM33 (tripartite motif containing 33): biochemical pActivity 4.52
